Organism: Homo sapiens
Source: Enrichr library DisGeNET
Set type: genes associated with a disease
Resource: https://www.disgenet.org

Genes (83):
IGF2, APC, NANS, SMARCB1, FLII, TBC1D9, BMI1, BCL2, IGF2BP2, CHN1, ERBB2, EWSR1, FGF2, ABCB1, NR4A3, ROS1, SLC12A9, HGF, SYT1, KIT, TSPAN31, IGF2BP3, SSX2, MET, TLE1,
TFG, TNF, MED12, SS18, NF1, AKT1, CTNNB1, AKT2, GLI1, HMGA2, MKI67, FLI1, P2RX6, MUC4, CIC, FOSB, SPP1, CREB3L2, IFNG, SATB2, IDH1, CSF3, CD34, TP53, DUX4,
SERPINE1, COMMD3-BMI1, CDK4, MSH2, SSX2B, TFE3, OAT, DMP1, STAT3, TERT, FUS, PLAG1, FOXP1, CDKN2A, NGFR, SAI1, PDGFB, RB1, MIB1, RBM45, TSC1, POU5F1, EGFR, ASPSCR1, NTRK3,
ALK, CCN2, TCF3, PKP2, MDM2, S100A4, CDKN1A, ANO1

Gene set: Soft Tissue Neoplasms
